Organism: Homo sapiens
Source: HGNC gene groups

Members (19):
- PRDM6
- PRDM15
- ZNF408 (zinc finger protein 408)
- PRDM10
- PRDM7
- PRDM12
- PRDM2
- PRDM8
- PRDM14
- PRDM1
- ZFPM1 (zinc finger protein, FOG family member 1)
- MECOM (MDS1 and EVI1 complex locus)
- ZFPM2 (zinc finger protein, FOG family member 2)
- PRDM4
- PRDM5
- PRDM9
- PRDM16
- PRDM13
- PRDM11

Gene group: PR/SET domain family (PRDM)
Prdm genes encode transcription factors with a subtype of SET domain known as the PRDF1-RIZ (PR) homology domain and a variable number of zinc finger motifs. References: PMID:17916234, PMID:26560352, PMID:22028065, PMID:33774927.
Identifier: HGNC group 1197
Parent terms: subgroup of SET domain containing (SET)
